Organism: Homo sapiens
Source: ChEA3 tissue library, other lower GI
Content: genes co-expressed with the factor in samples of this tissue

Co-expressed genes (300):
WT1, MOXD1, TPST1, ZNF516, NRP1, ADAMTS12, DZIP1, ALDH1A2, ATXN1, ZNF532, SNCAIP, TCF12, SLFN11, GDF7, RNF144A, TUB, HOXA11, PRKD1, PRICKLE2, LAMA2, PALLD, SEMA5A, ARMCX2, SDK1, APBB2,
ATXN10, HOXD10, TMEM39A, PRRX1, ZEB1, LONRF2, DDR2, PRICKLE1, TBX3, SLC39A6, CDH11, NPR2, TRERF1, AR, JAZF1, FOXJ2, SULF2, ANXA5, ACSS3, TP53BP1, RNF150, RUNX1T1, NR2F2, SPART, FAP,
BEND6, GLT8D1, PRDM1, PLPPR4, WASF1, SALL1, PKD2, SPIN1, BLMH, POGLUT2, ECM2, HOXA9, SIMC1, GLIPR1, FOXL2NB, MICU3, VIM, SNAI2, ANO4, GXYLT2, ATP2B4, ARHGAP21, SMARCA1, RHOBTB1, PTCH1,
RAB31, LMO4, ZCCHC24, LDB2, LRFN5, MEX3B, CDK2AP1, GABBR1, CSRNP2, WNT2, APCDD1, RBFOX2, PAMR1, AFF3, RORB, PTGR3, EDNRA, TEAD1, BACE1, SOCS2, ADAMTS9, PRSS23, USP46, ARHGAP20, AC013461.1,
MAP3K12, LAPTM4A, PDZRN3, S1PR3, LEF1, PHC1, RBMS1, RIC8B, PRKD3, DTWD1, PRSS12, MEIS1, PHF21A, YLPM1, NREP, XAF1, TMEM132B, RFTN1, PHTF1, PTK7, PRCP, UBFD1, DDX5, SDC2, WDR41,
PLEKHH2, PPP2R2C, WDR35, WDR75, ATMIN, TNRC6A, IRS1, FAM186B, RCBTB1, RGS4, PPT1, UST, SLC24A3, GRIA1, CPED1, WDR19, ZFYVE9, KATNAL1, ZKSCAN8, NSMAF, GTF3C4, PRTFDC1, PCDHB14, NLGN4X, KIAA1210,
ZSCAN26, MARF1, TUSC3, CNRIP1, ADAMTS19, TSPYL5, STK36, GOPC, FAM162B, ABI2, PHLDB1, TMEM43, WDR48, MORF4L2, TRIM32, SFRP1, STRADA, TXNDC15, NES, CNTNAP1, PIP4K2B, STARD3NL, ST6GAL2, SLC25A12, CTTNBP2,
LHFPL6, TSLIG3A, TWSG1, SHANK1, ELOVL5, MYOF, STRA6, PDS5B, WDR27, NFATC4, LINC02693, TMEM26, ASAP3, TTC3, SPIRE1, TBC1D4, GSTA4, RNF146, FAM131B, POGZ, CDC16, NIPAL2, DPY19L1, PRDM6, FAM120C,
SEPTIN2, PCDHB15, PCDHGB3, DCBLD2, C1orf216, PCDHB12, ARHGEF10, XXBAC-B562F10.11, ZNF251, ACVR1, PCDHGA9, INPP5F, HGF, EPHA5, SH3PXD2B, FYN, HTR2B, TPM4, PWWP3B, QPCT, BIVM, OSTC, PLA2G7, ARNT, PHTF2,
GDF11, SHISA6, P3H2, MMP16, DIXDC1, ITSN1, ADAMTS2, QKI, SLF2, PDGFC, ZSCAN23, ESR1, TTC28, MAP4K5, PDGFRB, EFHD1, CLMP, TMEM200A, OSBPL9, TCF4, TNKS, PCDHB3, MTMR2, ADNP, BOD1,
CEP170, RSPRY1, TMEM218, CACNA1G, SETD7, FLRT2, TSPYL4, PTPRS, RYK, ITGB1, EIF2AK4, COPG2, TXNRD3, RP11-792A8.3, DPY19L2P1, SLC2A10, PCDHB16, NAALAD2, ZNF740, NUDT13, FAM86MP, EBF1, SH3PXD2A, PRTG, FRMD6,
ZNF618, ARHGEF17, LARS1, TRPC1, NLGN1, OSR2, ZC2HC1B, PABIR1, CPQ, AGPAT4, WLS, LONRF1, ZNF286A, SLC1A2, BTN2A3P, PAM, QSER1, SLC7A6, ZMYND11, CCDC136, CDH12P2, CCDC14, IFI16, ZNF275, NFYA

Transcription factor: TSHZ3 (teashirt zinc finger homeobox 3)
